superficial stratum of cerebellar vermis
Mus musculus (genes given as human orthologs), Harmonizome dataset Allen Brain Atlas Adult Mouse Brain Tissue Gene Expression Profiles

Set type: tissue
Association: gene-tissue associations by differential expression of gene across tissues
Measurement: gene expression by in situ hybridization

High expression (989):
ATXN7L1, ATP1B2, KRABD3, RPTOR, LIN28A, ACOT2, MAB21L4, CDKN1B, CNTN6, PREX2, CBLL1, PIGG, C1orf21, MAPKBP1, KMT2A, CADM3, FOXK2, PCBP4, ZNF787, PHC2, KNDC1, LATS2, CEP120, FGF7, IMPDH1,
ZNF445, LRIG1, UAP1L1, MTCL1, THAP12, GRIA4, CASQ2, APPL2, LHPP, CEP126, APH1B, PPARGC1B, FAM78B, PALM, B3GNT5, GPR37L1, KCNN3, THRAP3, MYBPC1, MRTFB, PAQR6, STRN3, NAT8B, HIPK2, MLPH,
B3GALNT2, DIPK2A, ITPRIPL2, DCUN1D5, G6PD, SFXN5, TBX3, DUSP10, GPR180, EN2, MAZ, PI16, CDC42BPA, CCNK, SNRNP200, TMBIM1, POLR3K, TMEM47, CCL3L3, PRSS57, CNR1, DGKZ, PPFIA1, ST8SIA5, FOXP4,
CALHM2, PROK2, RNF19B, ARHGAP5, TSPAN11, ABLIM1, TJP2, CHN2, RMDN3, ARRB1, MRPL9, DPF3, PDE5A, RICTOR, CORO2B, RPRD1B, GDF10, SRD5A3, PPP1R17, ZNF780B, THEM4, TEX261, LOC100507656, HCN4, LCAT,
PRKG1, RDH11, PTCHD4, PEX13, FAM107B, FNIP2, XRCC1, HK2, PIEZO1, MIA3, ARHGAP31, METRN, SLC22A4, RO60, GPR63, DAO, RELA, HOMER3, RCOR2, CYTH3, ARHGEF37, JUP, PCSK6, PTPRZ1, GRIK2,
HOPX, SVIL, BCAR1, SLC4A4, CEP76, PMM2, RNF112, UBE2L3, TMEM201, CERK, SLC41A3, CDH22, KITLG, ATXN7, MYORG, NWD1, UBN2, COXFA4L2, HBEGF, RELN, ALPK2, SESTD1, RBL2, LHX1, NEUROD1,
SYNDIG1, PCP2, INTS11, VPS13B, DAP, TIMP4, DIRAS2, SLC1A6, EDNRB, PIM1, PIGK, CXCL14, KCNT1, LGI4, GAREM2, CALU, ZDHHC14, TRPC3, SPRY3, SMC3, SFR1, ATP2A3, ARAP1, PCDHAC2, HSD11B1,
RIMS2, NAV2, FAM107A, LRRFIP1, AFF1, SLC9A3, DRG2, LAMTOR3, YPEL2, KRT76, OR1L8, GRIN2C, ETV1, PSPC1, MTSS1, KRT27, INTS6, PATJ, CDC42EP4, HERPUD2, GNG13, NPAS3, PIGS, NREP, PAXBP1,
SLC25A18, MRGPRX4, SLC25A40, BTG1, PLEKHD1, CUL3, EFHB, PPP6R2, SNRK, SYNE1, ZIC1, KCTD2, CD248, A2M, VIM, PHACTR4, SEPTIN2, TREML1, RAPGEFL1, KCNC1, PDHX, TOMM40L, KHNYN, UGGT2, SYBU,
POGK, GRID2, ORAI3, CBLN1, DCK, CATSPER1, UBASH3B, MMP24, SLC20A2, ASTN2, INPP4A, PDCL, CRTAM, SCRN1, H4C16, PTPRR, GLI1, PRPF38B, SLC6A1, HEPACAM, DIPK1B, PITPNM1, SPTB, CEP72, CLCA4,
PSD2, EMC7, SLC35D1, TTLL5, ACSBG1, KIT, IER3, GSAP, HDAC8, PLXDC1, IDE, GALNT13, THSD7A, GDPD1, DGKD, ZNF526, LXN, PDP2, PPDPF, STK17B, INPP5E, CCDC28B, KCNA6, DUSP5, GNA13,
MRPS15, SOX15, GRM4, PROP1, DNM3, PRDM16, ITGB1BP1, CNPPD1, SLC35C1, CLDND1, TSPAN31, MTCH2, CHERP, CRHR1, ERC1, HNRNPL, RFX4, FGD3, TMEM94, CELF4, PTPN13, ZNF775, TRIM10, SCN2B, PRAG1,
NR1I2, TMEM109, MPP3, PTPRM, ELOVL2, RRP1B, EEF1AKMT1, DIDO1, GSKIP, VPS37D, TST, ARHGAP26, ODF2, CDK5RAP2, MRPS25, EBF1, SHANK3, PHF8, WNT3, ST3GAL2, SMG1, ANO6, GLDC, RMND5A, HOXA3,
ACKR1, CHD7, CBLN3, SMARCD2, BTBD3, CEP295NL, FAM117A, RGL3, EXTL2, HES3, SELENON, PTPRA, TREH, MLLT6, THOC7, ZNF687, P2RX4, BRPF1, SYTL3, MCC, DEGS1, PDE9A, HIF3A, RGS8, PLEKHG2,
PTPN9, GAB2, JMJD1C, PKP3, GIT2, SRSF11, NTM, IL16, MPEG1, PCDHGA9, STAC, TSPAN15, NEXN, IPO5, ALS2, CCNT2, TMEM64, MYBPC3, STRIP2, NTN1, PLPP6, SAT1, SLC7A10, PPM1B, POLR1B,
HPCAL1, MANBA, AQP4, RXYLT1, LURAP1, ITCH, TXLNB, FMOD, COX17, PHF3, SAXO5, TMEM41A, SELENOS, SLC66A2, EXPH5, NEUROD2, SLC1A3, CDH15, HIPK3, CDH18, SPSB1, DUS3L, PALS2, PEPD, DIPK1C,
FAR2, HYLS1, UQCR10, ARHGAP20, WIZ, SMOX, RUSC1, OPN3, RAD9A, CARD6, CABP4, SLC7A8, WNK2, GOLGA7B, ZBTB46, KCNIP4, LRP8, RNF43, ATN1, SEC61A1, AKT2, ASPH, FAAP100, MAN2A2, KHSRP,
HTR1B, RNH1, SRRM4, MAX, RPS6KA1, MTUS1, KCNK10, PCDHGC3, CHML, ABCG1, PCGF2, LGR4, LIN7A, VGLL3, ARAP2, PAGR1, EXOC6B, PCED1A, PAPPA2, PSEN2, UBL7, THOC2, ADAMTSL1, MYEF2, SRI,
CELSR1, MPZL1, SYNE2, BOC, SNAPC3, PCDHGA8, FOXO3, LRRC20, MIER1, CAMKK2, LAPTM4B, PLP2, SPECC1, WSCD2, CALB2, KATNB1, DDX17, LALBA, PPT2, SKI, VWCE, WFDC5, SLC9A5, ZNF394, ARFGAP1,
POLE4, SGMS1, ZRANB1, PTAR1, COL18A1, PPP1R16B, CNDP2, CHD8, ARFRP1, KIF13A, EML5, PCDHGA1, LUZP2, DCAF6, DOCK9, NRG2, CKAP4, TUT4, SAMD8, PWWP2A, TMEM145, DDIT3, QRSL1, PLA2G7, PSORS1C2,
AGTRAP, TRIL, C1QTNF12, CNOT4, RAB43, PLA2G2E, CTHRC1, PYCR1, ZNF219, HECTD4, MYO10, SERINC2, PHACTR3, TEX2, RAB5B, CENPN, ZNF799, PHF5A, PTPN22, MGAT2, PHF2, PTPRC, TLNRD1, TNC, ST8SIA2,
PIGC, PPP2R5B, BCL6, CYP4F12, BRD10, C20orf141, BTBD1, TOB2, ZNF142, TOLLIP, GTPBP10, MSI1, MALT1, TFCP2L1, DARS1, STK36, DACH1, TSPAN9, DPP6, TRIM29, GNAQ, RPS6KB2, HERC3, IGFBP5, DNAJC3,
DYNLT1, FZD1, SRL, RGMA, HOXD1, GLIPR1L2, IFT140, LINGO3, SON, SIX2, PLA2G2F, GFM2, RAF1, HTRA1, FRS2, MRPL49, SPHKAP, FOSL1, AUTS2, ZIC2, PAX6, COL5A1, H1-0, GPR137C, MMP25,
AIFM3, ABCD3, LOC390937, MAST1, TAF1C, SHISA6, INPP5A, LRCH1, GPRC5C, BCAR3, TMEM135, EXOSC1, CA5B, CCNI, IK, GM2A, PLEKHO1, SCFD1, OPA3, GIPC2, TMEM89, ITGA3, SCNM1, ZEB1, NOBOX,
CEP85, PKD2L2, MPIG6B, IGLON5, DYTN, ASRGL1, ZNF608, NEURL1, PPTC7, SRGAP2, GOLPH3, C18orf32, CSDC2, SRRT, BATF2, PUM2, MIER3, ZFP36L1, SEC31B, TFF1, PRIMPOL, JRKL, PLPBP, WDR20, TMEM132A,
ARL4C, ERRFI1, CNKSR3, NYAP2, PLEKHO2, PLXNB2, CRKL, FGF14, WHRN, KMT5A, PELP1, SLC35E4, HSPA14, UNK, GFY, PIK3CA, SNX17, GBF1, PPP6R1, KCNIP1, ARHGAP33, TMX3, TM6SF1, HCN1, TOP2B,
OR1S1, RUNDC3B, ICMT, PLTP, TPST2, RIMS3, AP1AR, PHACTR2, GOPC, MEGF10, ECE1, RADIL, VMAC, CIZ1, MFSD12, STEAP2, ELAVL3, ADPRHL1, CHGB, TM2D2, SYT12, NHSL1, SCNN1B, C1orf198, YIF1B,
PTPRB, TIPE2, FRMPD4, LFNG, LMNB2, ZMIZ1, CREG1, TAF9B, CDK17, EIF2AK2, FREM1, SNED1, PORCN, PARP6, RGS5, NFE2L3, STAP2, FURIN, LRRK1, DTX1, USP6NL, TMEM204, RAB34, TCP11X2, ELOVL4,
ITFG2, AKT1S1, CASR, TRIOBP, ANXA6, THEMIS, CTBP2, ATP13A3, RAB5IF, PCDHGA3, PCDHB8, PCDHGA5, ITGA2, PRMT2IP, FBXO24, NFIC, ZNF3, TTLL4, GPC6, RORA, GRM1, CLEC16A, MS4A1, RNF182, ATL2,
RAG2, SMARCC2, PCDHGB2, CDIN1, LHX5, TCF20, RIMS1, SULT6B1, AIG1, PAX2, SALL2, CYP26B1, TLE3, CCL13, HNRNPLL, INCENP, MESP2, HTRA3, ZBTB7B, DBNDD2, HEG1, FRRS1L, DVL3, CCDC137, HOXC8,
PC, CA4, CCDC90B, NALF1, PIGT, ARHGEF26, AMER3, GPD1, PLXDC2, FSHR, ZNF266, RAB3D, CCNDBP1, NUMA1, LSMEM1, SUZ12, HCN3, DMRTC2, TMEM80, PSCA, RHOD, KCNK13, CCDC88A, LHX9, SPOP,
BZW2, ORAI2, INPP5J, FBXL3, IFTAP, ZNF32, TFAP2B, UPF1, NT5M, PIK3R3, ZNF717, NECTIN1, COL5A3, ZNF385A, NUMB, CDKN1A, LRRC63, LIPN, CLCN7, TMEM33, MARCHF4, RABEP1, CNBP, PNPLA3, TLCD3B,
HEATR5A, FABP2, IFNGR2, ZP1, SUN1, FOXA2, LY75, RPRD2, SLAIN2, RYR1, CD70, HUNK, TIGD5, CNPY1, PDE6H, KLF3, CDK16, SHPRH, PCDHGB4, DNALI1, CDC42EP1, LIMS2, PCDHGA10, RAB21, ELF3,
CLMN, GOLIM4, BMPR1A, MOB4, ITGA6, ELOVL6, NAAA, PEX10, COMMD2, SYVN1, PCDHGA2, ABCA12, COL27A1, PCDHGA6, ZBTB44, DNMT1, SLC2A1, E2F3, HOXC13, PVALB, PLCB3, ID4, SLC24A4, KY, FNBP1,
MGAT5, SIL1, SEC14L2, TMF1, KCNG4, INPP5B, SMAD5, FAM20A, MRPL53, VAMP3, TRIM3, CIRSR, USP28, SAP130, GID4, ATF7IP, FAM167A, GAL3ST3, ZNF346, ZNF616, CDCP1, PCDHGA4, IGF1R, TBC1D4, TUBGCP4,
ABHD3, DNER, CD79A, SKIC3, VLDLR, FAAP24, PFKFB4, KCTD12, TPRKB, IFT57, TBKBP1, DNAH6, PCNX4, GJA1, EPS8L3, RPH3A, FXR2, SFXN4, AMT, PDE1C, C20orf173, MXRA8, VASN, CFAP300, CAPN15,
ZNF777, SVEP1, INTU, MRGPRG, MTMR4, SEL1L3, PXN, GAPT, CXCR1, SNX19, HMGCL, SMC1A, PHGDH, DBI, ZNF521, PLK5, PATL1, CFL1, UNC5C, PLCH2, NUP153, KDM5C, ZNF865, NEK2, ZMAT3,
ID2, RASEF, BDKRB1, FAF2, ACAD8, NHERF1, DACT1, GFOD1, MAPKAPK2, ALOX5AP, CDON, ULK1, CD200R1L, NLRP10, HEY2, TMEM108, RTEL1, VSIG10, ZFP36L2, CLN6, ANK3, AGFG2, MITF, INSYN1, BICDL1,
MDK, MFRP, NKAIN4, CITED2, HHEX, SLC12A3, LRRC71, MFAP3L, VAPA, DEF8, PRKAR2A, TSPAN8, ETNPPL, CA8, LOC101929469, GRID2IP, NPR1, SAYSD1, KLHL9, CBFA2T3, COL9A3, FCGR1A, KYAT1, SMARCD1, PCDHGB6,
DPY19L3, WASF3, B4GALT5, CACNG7, ZSWIM9, VPS26B, DNAL4, PITPNM3, HYKK, ZFPM2, CABLES1, TTLL3, DCDC1, ARK2N

Low expression (601):
RALGPS2, KISS1, NARS2, ADRB1, TSPAN10, N4BP2L1, NLE1, COMT, TERF1, MACIR, DCXR, MTIF2, ANKRD17, BCL2L2, TSLIG3C, TIPIN, CATSPERZ, CALCRL, SFXN2, ATL1, SH3GL3, RCC1, PTPN11, XPO7, PGM2,
ZNF524, AURKC, B3GALNT1, MRNIP, LMBR1, PLA2G6, RPS15, PHKA2, PCGF6, GABRR1, TXNRD2, MYPN, LRRC25, LANCL2, PAK3, CHEK1, TANGO2, THOC3, UNC119, FOXM1, FABP5, CDRT4, XXYLT1, TFPT, ATXN7L3B,
KISS1R, GPR61, MC4R, MED7, STRIP1, GRPR, EXOSC2, PPP2CB, ZNF189, MATCAP2, NUDT15, MBL2, NOL3, CYP8B1, CXCL13, ARPC1B, NDUFS6, LTO1, DHX30, PPFIA3, TUBA1B, ASPDH, DDI2, POLR1H, CARD11,
SLC1A1, PRF1, WDR47, FSCN2, PPP1R12A, LIME1, BEND7, IL20RB, AGBL4, WNT11, NR0B1, FUCA2, RIOK2, CD2BP2, ADCK1, TBC1D14, FDFT1, NANS, CDC42EP2, DUSP19, LMBRD1, ARR3, PRPF38A, RAB27B, DUSP26,
FBXO32, ARPC1A, HTR2A, DNAJC13, ARHGAP19, ASPHD2, YBEY, ASH1L, PTH2R, FLJ22184, CETN2, DSG1, PSMA7, GGA2, TRAPPC6B, MTAP, DEDD, SSH3, DNAJC8, BARD1, ENAH, XPO1, RFC4, UHRF1, HSD17B13,
EIPR1, PRICKLE2, CSNK1E, IL18R1, DR1, ASXL3, PRDM1, GCLC, RPS19, MRGPRD, DENND4A, HSP90AB1, RIOK3, POU2F2, NSUN2, EVI2B, OR8H1, MYH11, FTSJ3, SWI5, VSNL1, CCDC32, TMEM125, SART1, KLHL21,
ENTPD5, ARL5A, F8, SYN1, KCNMB3, SIDT1, MLLT11, NVL, IL18BP, MYL6B, KCNT2, CDC14B, CARM1, TRPC6, ADCK5, MAGEB16, ARMC12, NUDT1, CAPN6, CAAP1, GNG2, SPEG, KLK9, KLHL5, GTSF1,
CREM, UGT1A3, CRTAC1, ZFYVE19, RBM6, PLK4, RIMBP2, PDE1A, MEMO1, MPO, AKAP1, EZH1, DRC3, PDLIM1, DPP4, OR2T8, WDR4, EXTL1, NDUFB9, CPA4, MAGI3, GPC1, SERPINB13, UBL4B, RBM19,
RPS28, ADD1, RAB9A, ACOT12, GSTM3, REXO2, HOOK2, RPS23, TXNDC5, BMAL2, PTF1A, SLC22A1, MTERF2, LINS1, GNL1, TIMM50, TOR1AIP1, ARF5, HNRNPD, PKN1, RALYL, SPDEF, SNAPC1, CCN4, TP53INP1,
ACTL6B, NUDC, NMT1, SAP18, AASDHPPT, SMURF1, NUDT16, HS6ST3, C3orf52, SSBP4, NOL12, ZFP64, C1orf54, RPS21, SLC17A8, SEC61A2, RGS4, TBC1D10B, UBE2E3, PLD3, CDC14A, CHCHD6, YME1L1, CMTR1, ADGRG2,
APLP1, ALDH1B1, COX7A2, CLCF1, ARHGDIA, BSCL2, MYH4, RPL23, CD300LB, HK1, TAF9, ARHGAP45, STMN1, CD3E, CASP4, FAM241B, ARHGEF25, CACNB1, LINGO1, SNAPC5, PPIA, HOMER2, STXBP6, AK5, MARCKSL1,
PEX3, NECAB1, CCDC28A, RPL5, TSEN34, CYP51A1, LEF1, DACT2, ASCC2, CNNM3, RRP7A, DYNLL1, VPS37C, N4BP2L2, PFN2, TMEM179, AMACR, DDX39A, PDLIM7, CCDC184, PPIF, NECTIN3, SH3BP5L, HOXA4, GALNT16,
KCNV2, MTMR6, ZNF410, PPARA, GDF5, ZSWIM6, CD5, OR4Q3, PIP4K2A, RASSF7, FBXO45, WDR1, CCL4, SPATA31F1, GPR68, ACP2, RABEPK, SLC6A7, POC1A, KDM4B, INSYN2A, LOC102723545, CSMD1, RNF183, ARFIP2,
UGT2A1, CHRM3, IL27RA, PNMA2, TSHR, CDH8, UNC45A, BID, FEN1, MMACHC, HACE1, SASS6, EPM2AIP1, NKAPD1, ALK, NUCB2, CYB5B, MRM2, BTRC, CFAP77, TRO, CCNB3, SIRT3, BMP4, CLEC12A,
OMA1, HINT2, NUDCD3, SLC22A17, SERPINI2, COX7A2L, YPEL3, MS4A6A, COG2, GABRB3, BNIP3L, DENND1C, EIF3C, CCDC81, NHLH1, ADD2, PRKAR1B, AHRR, LTA4H, POMGNT2, FANCL, EVC, RAB27A, FAM171B, METTL22,
NEIL2, POLR2C, UCHL1, GNA14, RBSN, BEND5, ARPC5, DUS1L, PITHD1, ANKRD10, ALX3, REG4, BAG2, SHTN1, RERG, ZFP42, DNAJB9, GNE, GRIN2B, BNIP3, KHK, SLCO1A2, NTPCR, SLF1, EID3,
POLR2K, CCN5, NT5DC2, TRRAP, SULF2, PHF23, CEP63, AFG1L, TUBB2A, PCNA, DMTN, KTI12, FBXO22, AP2S1, SNX11, CACNA1H, WDR74, CDO1, ANAPC4, ARHGAP4, DOK5, DBNL, GIMAP8, IRX3, CWC25,
IL4, TLX1, GABRB1, GTF3C5, PAH, WNT2, GRHPR, TRPC5, GRIPAP1, THBS3, DLX6, PLGRKT, MYL6, SRPX, ATP11B, AP2M1, MRPL32, GALNS, HEATR1, HERC2, SMC5, GFPT2, HGFAC, FMO2, TCEA2,
AURKA, CTNNBIP1, CD200R1, RALBP1, L2HGDH, SLIT3, MATN4, LEPROT, PLD4, ABHD17C, GABRA3, EEIG1, RPS6KA4, VPS54, SNTG1, TWF2, EXOSC7, CST6, DKK3, ECSCR, NOP16, MAP1S, WEE2, CYP3A5, THAP4,
C1QTNF6, MEST, HRAS, SPATA16, SLC13A1, METTL27, NOL6, ZBED5, MTERF4, TWSG1, INTS10, BAMBI, CLTA, ANKRD11, RCCD1, FAM110A, TUBG2, CCL21, C14orf180, CUTC, AMFR, CEP250, TCTN3, MRTO4, TCAF1,
DMXL2, SLITRK6, FRAT1, CRK, FAM120C, KLHL10, ZNF366, GBX2, FTO, ALDH3A1, ARF6, IL27, KANSL2, LRFN3, HCAR1, ASIC4, TREX1, ERH, NDUFC2, LRP3, VPS28, CEP170B, GET3, ABCB10, PDE4A,
PADI6, ZXDC, SLC22A14, TMEM175, AMOTL1, CSTF2, TMEFF1, NR2C1, PAFAH1B2, KRT23, MIOX, ANKRD46, MYOCD, ZBTB34, NRP1, RAD54L, RIC8A, HBS1L, TESMIN, NME3, TSPO2, MYCBP2, EPHA4, CAMKK1, FGR,
DNTTIP1, MNS1, ROBO1, SUMO1, B4GALT3, FBF1, PNMT, TEX10, PFKL, SERPINA10, FAR1, TOX3, TASP1, CCS, BNIP2, SCOC, VILL, GAL3ST1, LRRC45, SLX9, EGF, GADL1, PPM1E, WDR12, CAPN7,
ROGDI, SHROOM1, HSF2BP, GBP3, ATP6V0C, ENTPD1, PAOX, KCNK9, AADAC, MFAP2, ERBB4, RALA, SLX4, SLC15A1, ZSCAN20, CELA1, MRM3, IMP3, CHMP1A, DYNC1LI1, ADAM20, PCYOX1, PUS10, EIF3I, PRELID1,
VKORC1L1
